cytoplasmic translational elongation
Caenorhabditis elegans, Gene Ontology annotations

The successive addition of amino acid residues to a nascent polypeptide chain during protein biosynthesis in the cytoplasm.

Identifier: GO:0002182
Parent terms: is a translational elongation; part of cytoplasmic translation
Child terms with annotated genes: rescue of stalled cytosolic ribosome (9)
Aspect: biological process
Evidence codes: IEA electronic annotation

Genes annotated directly (2):
- rplp-2.1 (Large ribosomal subunit protein P2): involved in, IEA
- rplp-2.2 (Large ribosomal subunit protein P2): involved in, IEA

Further genes annotated to more specific terms (9):
- znf-598 (RING-type E3 ubiquitin transferase)
- C13F10.5 (SAYSvFN domain-containing protein)
- pelo-1 (Protein pelota homolog)
- rack-1 (Small ribosomal subunit protein RACK1)
- hbs-1 (Tr-type G domain-containing protein)
- Y54E10A.11 (E3 ubiquitin-protein ligase listerin)
- Y53G8AR.5 (RING-type domain-containing protein)
- Y82E9BR.18 (Nuclear export mediator factor NEMF)
- trip-4 (TRIP4/RQT4 C2HC5-type zinc finger domain-containing protein)
